# negative regulation of mitochondrial membrane permeability

Organism: Mus musculus
Source: Gene Ontology annotations
Aspect: biological process
Evidence codes: IMP mutant phenotype; ISO sequence orthology

Any process that decreases the frequency, rate or extent of the passage or uptake of molecules by the mitochondrial membrane.

Genes annotated directly (3):
- Bcl2l2 (BCL2-like 2): involved in, ISO
- Hk2 (hexokinase 2): involved in, IMP PMID:22517678
- Dynlt1b (dynein light chain Tctex-type 1B): involved in, ISO

Further genes annotated to more specific terms (16):
Acaa2, Bak1, Bcl2l1, Bnip3, Bok, Ckmt1, Fzd9, Gclc, Hspa1a, Ier3, Mpv17l, Nol3, Slc25a4, Slc25a5, Slc35f6, Tmem14a

Identifier: GO:0035795
Synonyms: negative regulation of transport across mitochondrial membrane
Parent terms: is a regulation of mitochondrial membrane permeability; is a negative regulation of membrane permeability
Child terms with annotated genes: negative regulation of mitochondrial outer membrane permeabilization involved in apoptotic signaling pathway (13); negative regulation of mitochondrial membrane permeability involved in apoptotic process (4)
